# MSaap

Organism: Caenorhabditis elegans
Source: WormBase anatomy annotations

embryonic cell

Genes expressed here (6):
- pha-4 (Defective pharyngeal development protein 4): WBPaper00040986; WBPaper00003134
- elt-6 (Transcription factor elt-6): WBPaper00004833
- nhr-2 (Nuclear hormone receptor family member nhr-2): uncertain, WBPaper00002779
- hnd-1 (Hand transcription factor 1): uncertain, WBPaper00006002
- egl-18 (Putative transcription factor egl-18): WBPaper00004833
- med-1 (GATA-type domain-containing protein): WBPaper00004636

Genes expressed here: WBPaper00040986 (23):
ref-1, med-2, ceh-36, his-72, aptf-4, mml-1, ZK185.1, sdz-28, hsp-3, lsy-27, pes-1, lin-13, hmg-11, egl-27, F16B12.6, sdc-2, sea-1, hlh-1, B0310.2, skr-8, tbx-35, die-1, attf-2

Identifier: WBbt:0006312
Parent terms: is a embryonic cell
